vascular-type bleeding disorder
Homo sapiens, Rat Genome Database disease ontology annotations

A blood coagulation disease characterized by spontaneous episodic bleeding usually beginning in childhood, including epistaxis, oral cavity bleeding, menorrhagia, and excessive bleeding during surgery or childbirth, without platelet dysfunction that has material basis in heterozygous mutation in the APOLD1 gene on chromosome 12p13.

Identifier: DOID:0070849
Synonyms: BDVAS
Parent terms: is a autosomal dominant disease; is a blood coagulation disease
Evidence codes: IAGP association of genotype and phenotype

Genes annotated directly (1):
- APOLD1 (apolipoprotein L domain containing 1): IAGP from OMIM
